GO term: oxidoreductase activity, acting on a sulfur group of donors
Species: Canis lupus familiaris
Database: Gene Ontology annotations
Description: Catalysis of an oxidation-reduction (redox) reaction in which a sulfur-containing group acts as a hydrogen or electron donor and reduces a hydrogen or electron acceptor.
Identifier: GO:0016667
Synonyms: oxidoreductase activity, acting on sulphur group of donors
Parent terms: is a oxidoreductase activity
Child terms with annotated genes: disulfide oxidoreductase activity (42); oxidoreductase activity, acting on a sulfur group of donors, NAD(P) as acceptor (9); oxidoreductase activity, acting on a sulfur group of donors, oxygen as acceptor (11); oxidoreductase activity, acting on a sulfur group of donors, disulfide as acceptor (8); oxidoreductase activity, acting on a sulfur group of donors, quinone or similar compound as acceptor (7); sulfiredoxin activity (2)
Aspect: molecular function
Evidence codes: IBA biological aspect of ancestor; IEA electronic annotation

Genes annotated directly (2):
- SRXN1 (sulfiredoxin 1): enables, IEA
- IFI30 (IFI30 lysosomal thiol reductase): enables, IBA; IEA

Further genes annotated to more specific terms (54):
A0A8I3MPJ5 A0A8I3NWL4 A0A8I3NY67 A0A8I3PGW6 A0A8I3SBY6 CCS CHCHD4 CLIC3 COA6 COA7 DLD DNAJC10 ERO1A ERO1B GFER GLRX GLRX2 GSR GSTO1 GSTO2 LOC119868760 LOC119870527 MSRA MSRB1 MSRB2
MSRB3 NXN P4HB PCYOX1 PCYOX1L PDIA2 PDIA3 PDIA5 PDIA6 PGK1 QSOX1 QSOX2 SCO2 SELENBP1 SELENOT SESN2 SQOR SUMF1 SUOX TMX1 TMX2 TMX4 TXN TXNDC17 TXNDC2
TXNDC8 TXNRD1 TXNRD2 TXNRD3
